microRNA set: WP3 Keap1 Nrf2
Species: Homo sapiens
Database: miEAA, miRWalk Pathways mature

microRNAs (38):
hsa-miR-1-3p, hsa-miR-106b-3p, hsa-miR-10a-5p, hsa-miR-122-5p, hsa-miR-124-3p, hsa-miR-125a-5p, hsa-miR-128-3p, hsa-miR-140-3p, hsa-miR-142-5p, hsa-miR-144-3p, hsa-miR-148b-3p, hsa-miR-153-3p, hsa-miR-155-5p, hsa-miR-15a-5p, hsa-miR-16-5p, hsa-miR-17-3p, hsa-miR-17-5p, hsa-miR-193b-3p, hsa-miR-196a-5p, hsa-miR-200a-3p, hsa-miR-214-3p, hsa-miR-24-2-5p, hsa-miR-24-3p, hsa-miR-26b-5p, hsa-miR-27a-3p,
hsa-miR-335-5p, hsa-miR-33a-5p, hsa-miR-34a-5p, hsa-miR-365a-3p, hsa-miR-375-3p, hsa-miR-421, hsa-miR-423-5p, hsa-miR-505-3p, hsa-miR-7-5p, hsa-miR-744-5p, hsa-miR-877-5p, hsa-miR-92a-3p, hsa-miR-92b-3p
